Organism: Caenorhabditis elegans
Source: WormEnrichr library GO Cellular Component AutoRIF
Set type: genes linked to the term through PubMed papers that mention both

Genes (27):
pkc-3 chs-1 dyn-1 egg-3 unc-84 gpr-1 ani-1 ani-3 exp-1 let-99 mbk-2 ani-2 saps-1 rho-1 lin-5 erm-1 pfn-1 par-3 mtd-1 par-6 aqp-8 unc-45 nmy-2 act-2 cpi-1
pph-6 ajm-1

Gene list: cortical actin cytoskeleton (GO:0030864)
